Organism: Caenorhabditis elegans
Source: Alliance of Genome Resources disease annotations
Evidence codes: IEA electronic annotation

Associated genes (1):
- mks-1: implicated via orthology, IEA based on MKS1 (Hsa)

Disease: Bardet-Biedl syndrome 13
A Bardet-Biedl syndrome that has material basis in compound heterozygous mutation in the MKS1 gene on chromosome 17q22.
Identifier: DOID:0110135
Synonyms: BBS13
Parent terms: is a Bardet-Biedl syndrome
